Transcription factor: ZBTB14 (zinc finger and BTB domain containing 14)
Species: Homo sapiens
Database: ChEA3 tissue library, heart
Content: genes co-expressed with the factor in samples of this tissue

Co-expressed genes (300):
GTF3C3, SAAL1, THRAP3, UTP15, SUPT20H, FIP1L1, IMPACT, FSAF1, RMP64, DCLRE1C, MBIP, UBE2K, MSH3, PACRGL, TBP, MPHOSPH6, CPAP, METTL4, DROSHA, NUP160, PARP11, SMC6, TSLIG2, HAUS6, SRPK1,
SNX4, MAK16, ZNF202, COP1, PRPF4, CIP2A, DZANK1, PMS2, CDKN2AIP, PAXIP1, RIOK2, ZNF182, PLRG1, SIRAL1, WDR75, IFT74, LARS1, SPA17, ZNF143, TFAM, NUP88, POLD3, SLC4A1AP, NSL1, MIOS,
PPWD1, RSL1D1, U2SURP, USP48, BCCIP, RBBP8, POLR1C, UMPS, PARN, GEMIN5, R3HDM1, UPF2, CLNS1A, HDAC8, C5orf22, ZRANB3, ZKSCAN5, ZFP69, DDX46, DHX40, MCM8, TPP2, NDC1, MASTL, RNGTT,
NOL8, CTCF, SENP1, NKAPD1, SNIP1, INTS14, ALG8, ECD, SMARCAD1, CSPP1, FUBP1, INTS8, ALKBH8, TAF2, GTF2H3, RBM34, BLM, CWF19L2, SLC25A17, ZNF45, RNF214, SLC10A7, BBS7, NHEJ1, METTL9,
CDK8, ITSN1, MIER1, CCNC, EXO1, POLR1B, CSE1L, RBM41, CNOT6, PAK1IP1, TLK2, RBM26, LEMD3, LZTFL1, HBS1L, MED1, POLE2, ZFP82, SLC35G1, PPP1R21, TOPBP1, HMGXB4, QSER1, KIN, BBS9,
ASF1A, RHOA, REST, LCA5, ZNF285, ZFP1, DCAF10, FAM76B, ZNF530, IFT54, CCNE2, RSBN1, TRAPPC13, TRIT1, NSMCE2, TRNAU1AP, SASS6, ABI1, THOC1, PHF20, TMBIM6, ELP3, ANP32E, STIL, DDX52,
EXOC2, HAUS8, CFAP36, PPP1R8, WAC, CBLL1, MSANTD2, CSNK1G3, CLINT1, S100PBP, BAG4, KMT5B, NUP155, MTF2, GLMN, TIMM10B, PRPF39, CENPI, ODR4, ZNF223, RALGPS2, MBD4, TCERG1, SMG8, AP3B1,
ZNF418, MTRR, SENP2, RFT1, PUM1, OTUD6B, MED17, PSME3, C12orf43, FBXO28, COG2, CCDC77, SLC35B4, ZNF461, SLC24A1, DDX18, EXTL2, SNX5, AIMP1, OLA1, RNF111, KIF20B, CBFB, PGBD1, DNAJC16,
PMS1, CTR9, TTC12, CDC27, ACTR5, SEC24B, HNRNPDL, UTP20, NCBP1, TUBGCP4, DNAAF11, NEMF, ZNF35, SUCO, UTP25, COX19, RSPRY1, CKAP5, JADE3, EML5, GDAP1, ZMYM4, MTMR2, RBBP5, SRPK2,
TMCO6, GABPB1, XRCC5, DDX20, ZNF597, ZNF195, ZNF92, SMC1A, BTF3L4, TMEM87A, TXNRD3, TRIP4, ZNF18, ZSCAN29, CWC22, CEP89, SNAPC3, DERL2, SLX4IP, NEMP1, SMC3, NSMAF, THOC5, TNKS, ANGEL2,
CEP290, CAPRIN1, EXOC5, ATMIN, RP11-449H3.3, PLS1, ZNF510, TCF12, CSTF2, EBNA1BP2, MIS12, SPICE1, KCTD3, BBS4, ZBTB24, MPHOSPH10, ZNF700, PIK3C3, RP11-762I7.5, NUP50, ALG6, PSMC3IP, WDR19, CSTF1, B4GALT6,
OFD1, CELF1, SYNRG, TBC1D31, RFX7, ZNF473, CD2AP, PIGF, RPS6KC1, CSTF3, CANX, DMC1, ZKSCAN4, COPS2, CDC45, GPRASP3, PSTPIP2, LRRC34, NFYA, KIAA0753, DESI2, AIRIM, SP1, SCFD1, FRRS1
